# Larsen-like syndrome B3GAT3 type

Organism: Xenopus tropicalis
Source: Alliance of Genome Resources disease annotations
Evidence codes: IEA electronic annotation

A syndrome that is characterized by laxity, dislocations and contractures of the joints, short stature, foot deformities (e.g. clubfeet), broad tips of fingers and toes, short neck, dysmorphic facial features (hypertelorism, downslanting palpebral fissures, upturned nose with anteverted nares, high arched palate) and various cardiac malformations and has material basis in homozygous mutation in the B3GAT3 gene on chromosome 11q12.

Associated genes (1):
- b3gat3 (beta-1,3-glucuronyltransferase 3): implicated via orthology, IEA based on B3GAT3 (Hsa)

Identifier: DOID:0080575
Synonyms: autosomal recessive Larsen syndrome; JDSCD; Larsen syndrome, recessive; Larsen syndrome, recessive type; multiple joint dislocations, short stature, and craniofacial dysmorphism with or without congenital heart defects; multiple joint dislocations, short stature, craniofacial dysmorphism, and congenital heart defects
Parent terms: is a autosomal recessive disease; is a congenital heart disease; is a Larsen-Like Syndromes; is a Growth Disorders; is a Craniofacial Abnormalities
